# GOBP_PYRUVATE_TRANSPORT

Organism: Mus musculus
Source: MSigDB 2026.2.Mm, GO biological process

pyruvate transport

Members (9):
- Slc16a11 (solute carrier family 16 (monocarboxylic acid transporters), member 11)
- Myc (Myc proto-oncogene, bHLH transcription factor)
- Gm4984
- Slc16a3 (solute carrier family 16 (monocarboxylic acid transporters), member 3)
- Slc16a7 (solute carrier family 16 (monocarboxylic acid transporters), member 7)
- Slc5a8 (solute carrier family 5 (iodide transporter), member 8)
- Mpc2 (mitochondrial pyruvate carrier 2)
- Slc16a1 (solute carrier family 16 (monocarboxylic acid transporters), member 1)
- Mpc1 (mitochondrial pyruvate carrier 1)

Exact source: GO:0006848
